neuron-glial cell signaling
Sus scrofa, Gene Ontology annotations

Cell-cell signaling that mediates the transfer of information from a neuron to a glial cell. This signaling has been shown to be mediated by various molecules released by different types of neurons, e.g. glutamate, gamma-amino butyric acid (GABA), noradrenaline, acetylcholine, dopamine and adenosine.

Identifier: GO:0150099
Synonyms: neuron-glia signaling; neuron-glia signalling; neuron-glial cell signalling; neurone-glia signaling; neurone-glia signalling; neurone-glial cell signaling
Parent terms: is a cell-cell signaling
Aspect: biological process
Evidence codes: IEA electronic annotation

Genes annotated directly (1):
- ADRA1A (adrenoceptor alpha 1A): involved in, IEA
